Relations of Homo sapiens EIF3A in curated interaction databases, through Pathway Commons

EIF3A interacts with AAR2 (BioGRID) [PMID 28515276]; AATF (BioGRID) [PMID 31363146]; ABCE1 (BioGRID) [PMID 35271311]; ABCF2 (BioGRID) [PMID 26344197]; ACE2 (BioGRID) [PMID 36057605]; ADARB1 (BioGRID) [PMID 32433965]; AGR2 (BioGRID) [PMID 30575818]; AHCY (IntAct) [PMID 28877994]; AHSA1 (BioGRID) [PMID 26693507]; AIM2 (IntAct/BioGRID) [PMID 25665578]; ANGEL1 (BioGRID) [PMID 24981860]; ANKRD28 (BioGRID) [PMID 35831314]; ANKRD55 (BioGRID) [PMID 31620119]; ATG12 (IntAct) [PMID 17353931]; ATG13 (BioGRID) [PMID 35271311]; ATG16L1 (BioGRID) [PMID 30196744]; ATG4B (BioGRID) [PMID 35271311]; ATP1A1 (BioGRID) [PMID 35681168]; ATP6V0D1 (BioGRID) [PMID 26344197]; ATXN3 (BioGRID) [PMID 30455355]; BAP1 (BioGRID) [PMID 35446349]; BBS1 (IntAct/BioGRID) [PMID 18000879]; BBS4 (IntAct/BioGRID) [PMID 18000879]; BIRC3 (BioGRID) [PMID 30948266]; BMI1 (IntAct) [PMID 34316702].
EIF3A interacts with BRCA1 (BioGRID) [PMID 26831064]; BRD4 (BioGRID) [PMID 31239290, 32416067]; BRD7 (BioGRID) [PMID 30940648]; BZW2 (BioGRID) [PMID 21745818]; CACNA1A (IntAct/BioGRID) [PMID 21078624]; CALD1 (BioGRID) [PMID 35271311]; CAPRIN1 (BioGRID) [PMID 35271311]; CAPZB (BioGRID) [PMID 35271311]; CCDC8 (BioGRID) [PMID 24711643]; CCNF (BioGRID) [PMID 36114006]; CD74 (IntAct/BioGRID) [PMID 30833792]; CD81 (BioGRID) [PMID 23463506]; CD8A (HPRD) [PMID 9790534]; CDC14A (BioGRID) [PMID 28675297]; CDK2 (BioGRID) [PMID 21319273]; CEP63 (IntAct) [PMID 35709258]; CERS2 (BioGRID) [PMID 33961781]; CFDP1 (BioGRID) [PMID 35831314]; CFTR (IntAct/BioGRID) [PMID 26618866, 31324722, 36012204]; CHD3 (BioGRID) [PMID 28977666]; CHD4 (BioGRID/HPRD) [PMID 9790534, 28977666]; CHEK2 (IntAct/BioGRID) [PMID 23178491]; CIC (BioGRID) [PMID 29844126]; CIT (BioGRID) [PMID 31586073]; CMTR1 (BioGRID) [PMID 30320910].
EIF3A interacts with CPNE2 (IntAct/BioGRID) [PMID 28514442, 33961781]; CSAG1 (IntAct) [PMID 32761762]; CSNK2A1 (BioGRID) [PMID 35271311]; CSNK2A2 (IntAct/BioGRID) [PMID 32707033, 35271311, 35831314]; CTCF (BioGRID) [PMID 35271311]; CTTN (IntAct) [PMID 28877994]; CUL3 (BioGRID) [PMID 35563538]; CUL4A (BioGRID) [PMID 32235678]; CYLD (BioGRID) [PMID 27591049]; DCAF6 (BioGRID) [PMID 35831314]; DDX21 (BioGRID) [PMID 35271311]; DDX3X (IntAct/BioGRID) [PMID 18628297, 29395067, 35831314]; DDX6 (BioGRID) [PMID 35271311]; DDX60 (IntAct/BioGRID) [PMID 30833792]; DLD (IntAct/BioGRID) [PMID 29128334]; DNAJC2 (BioGRID) [PMID 35271311]; DNM1L (IntAct/BioGRID) [PMID 29128334]; DOT1L (BioGRID) [PMID 35850772]; DRG1 (BioGRID) [PMID 35271311]; DTX1 (DIP) [PMID 21124883]; DUSP16 (IntAct/BioGRID) [PMID 28330616]; DUSP21 (BioGRID) [PMID 28675297]; DUSP28 (BioGRID) [PMID 28675297]; DUX4 (IntAct/BioGRID) [PMID 26816005]; DYNC1I2 (BioGRID) [PMID 22863883].
EIF3A interacts with E2F1 (BIND) [PMID 12808131]; E2F4 (BioGRID) [PMID 35253629]; ECT2 (BioGRID) [PMID 31586073]; EED (BioGRID) [PMID 24457600]; EFTUD2 (BioGRID) [PMID 28515276]; EIF1 (IntAct/DIP) [PMID 23623729]; EIF1AX (IntAct/DIP) [PMID 23623729]; EIF1B (IntAct/BioGRID) [PMID 17353931]; EIF2S1 (HPRD) [PMID 18423202]; EIF2S2 (HPRD) [PMID 18423202]; EIF2S3 (BioGRID) [PMID 35271311]; EIF3B (BIND/IntAct/DIP/BioGRID/HPRD) [PMID 8995410, 9822659, 11169732, 14519125, 14688252, 15946946 and 12 more]; EIF3C (IntAct/DIP/BioGRID/HPRD) [PMID 9822659, 14519125, 15946946, 18423202, 18599441, 22863883 and 6 more]; EIF3CL (BioGRID) [PMID 22863883, 26344197]; EIF3D (IntAct/DIP/BioGRID/HPRD) [PMID 9341143, 9822659, 14519125, 17353931, 18599441, 22190034 and 8 more]; EIF3E (IntAct/DIP/BioGRID/HPRD) [PMID 9822659, 11590142, 14519125, 17353931, 17403899, 18599441 and 10 more]; EIF3F (IntAct/DIP/BioGRID/HPRD) [PMID 9341143, 9822659, 14519125, 17353931, 18599441, 19245811 and 10 more]; EIF3G (IntAct/DIP/BioGRID/HPRD) [PMID 9341143, 9822659, 14519125, 18599441, 22939629, 24396066 and 7 more]; EIF3H (IntAct/DIP/BioGRID/HPRD) [PMID 9822659, 14519125, 17353931, 18599441, 19615732, 22863883 and 9 more]; EIF3I (IntAct/DIP/BioGRID/HPRD) [PMID 8995409, 9822659, 14519125, 17353931, 18599441, 22939629 and 7 more]; EIF3J (IntAct/DIP/BioGRID/HPRD) [PMID 9822659, 14519125, 15946946, 18599441, 23623729, 35831314]; EIF3K (IntAct/DIP/BioGRID/HPRD) [PMID 14519125, 17353931, 18599441, 22863883, 22939629, 23623729 and 4 more]; EIF3L (IntAct/DIP/BioGRID) [PMID 11590142, 17353931, 18599441, 22863883, 22939629, 23623729 and 5 more]; EIF3M (IntAct/DIP/BioGRID) [PMID 17353931, 17403899, 18599441, 22939629, 23623729, 24981860 and 5 more]; EIF4A1 (IntAct/BioGRID) [PMID 17353931, 28514442, 29395067, 33961781].
EIF3A interacts with EIF4A2 (IntAct/BioGRID) [PMID 17353931, 24981860, 29395067]; EIF4B (IntAct/BioGRID/HPRD) [PMID 8816444, 16763566, 29228324]; EIF4E (IntAct/BioGRID) [PMID 24981860, 30573685]; EIF4EBP1 (BioGRID) [PMID 24981860]; EIF4EBP2 (BioGRID) [PMID 24981860]; EIF4ENIF1 (BioGRID) [PMID 24981860]; EIF4G1 (BioGRID/HPRD) [PMID 16541103, 17322308, 24248602, 24981860]; EIF4G2 (BioGRID/HPRD) [PMID 10611228]; EIF4G3 (BioGRID) [PMID 24981860]; EIF4H (BioGRID) [PMID 22939629]; EIF5 (BioGRID) [PMID 35271311]; EMC8 (BioGRID) [PMID 35271311]; EMC9 (BioGRID) [PMID 35271311]; ENY2 (BioGRID) [PMID 35271311]; ERCC8 (BioGRID) [PMID 34581821]; ESR1 (IntAct/BioGRID) [PMID 31527615]; ESR2 (BioGRID) [PMID 29509190]; ETS1 (IntAct) [PMID 20195357]; EZH2 (BioGRID) [PMID 36517590]; FAU (BioGRID) [PMID 27082860]; FBXO6 (BioGRID) [PMID 22268729]; FN1 (BioGRID) [PMID 19738201]; FXR1 (IntAct/BioGRID) [PMID 21653829]; FZR1 (BioGRID) [PMID 33306668]; G3BP1 (BioGRID) [PMID 26777405, 35271311].
EIF3A interacts with G3BP2 (BioGRID) [PMID 35271311]; GAN (BioGRID) [PMID 26460568]; GBF1 (BioGRID) [PMID 31519766]; GIGYF1 (BioGRID) [PMID 33961781]; GIMAP8 (IntAct/BioGRID) [PMID 30021884]; GLDC (BioGRID) [PMID 34244482]; GPBP1 (IntAct/BioGRID) [PMID 28514442]; GPBP1L1 (IntAct/BioGRID) [PMID 28514442, 33961781]; GRK5 (BioGRID) [PMID 22952844]; GSK3A (BioGRID) [PMID 36779422]; GSK3B (BioGRID) [PMID 36779422]; GSPT1 (BioGRID) [PMID 35271311]; HDAC1 (HPRD) [PMID 9790534]; HDAC2 (HPRD) [PMID 9790534]; HDAC6 (BioGRID) [PMID 35676659]; HERC2 (IntAct/BioGRID) [PMID 25476789, 29426014, 30279242]; HEXIM1 (BioGRID) [PMID 29845934]; HMG20A (BioGRID) [PMID 35831314]; HMGB2 (BioGRID) [PMID 35271311]; HNRNPF (BioGRID) [PMID 22939629]; HNRNPH1 (BioGRID) [PMID 35271311]; HNRNPU (IntAct/BioGRID) [PMID 30021884]; HSPA1A (BioGRID) [PMID 32687490]; HSPA1B (BioGRID) [PMID 32687490]; HSPA7 (BioGRID) [PMID 32687490].
EIF3A interacts with ICAM1 (BioGRID) [PMID 23463506]; IFI16 (IntAct/BioGRID) [PMID 25665578]; IGSF8 (BioGRID) [PMID 23463506]; IKBKE (IntAct) [PMID 17353931]; ILF3 (BioGRID) [PMID 35271311]; INTS6 (IntAct) [PMID 17469741]; ITGA4 (BioGRID) [PMID 22623428]; JUN (IntAct) [PMID 25609649]; KBTBD4 (BioGRID) [PMID 33417871]; KIF11 (IntAct/BioGRID) [PMID 26496610]; KIF14 (BioGRID) [PMID 31586073]; KIF20A (BioGRID) [PMID 31586073]; KLF15 (IntAct/BioGRID) [PMID 35140242]; KLF16 (IntAct/BioGRID) [PMID 35140242]; KLF8 (IntAct/BioGRID) [PMID 35140242]; KRT7 (BIND/IntAct) [PMID 11169732]; LAMTOR5 (IntAct/BioGRID) [PMID 23414517]; LARP1 (BioGRID) [PMID 22863883]; LARP7 (BioGRID) [PMID 29845934]; LGR4 (BioGRID) [PMID 24639526]; LINC01554 (BioGRID) [PMID 30809309]; LOXL2 (BioGRID) [PMID 31409639]; LRRC59 (BioGRID) [PMID 32788342]; LRRK2 (IntAct) [PMID 31046837]; MAB21L2 (IntAct/BioGRID) [PMID 30833792].
EIF3A interacts with MAPRE1 (BioGRID) [PMID 35271311]; MAPT (IntAct) [PMID 26269332, 35063084]; MBD2 (HPRD) [PMID 9790534]; MBD3 (HPRD) [PMID 9790534]; MCC (IntAct/BioGRID) [PMID 17353931]; MEN1 (BioGRID) [PMID 35850772]; MEPCE (BioGRID) [PMID 29845934]; METAP2 (BioGRID) [PMID 35271311]; MEX3C (BioGRID) [PMID 26471122]; MIB1 (BioGRID) [PMID 31462741]; MINDY4 (BioGRID) [PMID 29795372]; MNDA (IntAct/BioGRID) [PMID 25665578]; MRPL46 (BioGRID) [PMID 22939629]; MSMO1 (BioGRID) [PMID 22939629]; MST1R (IntAct/BioGRID) [PMID 35384245]; MTA2 (HPRD) [PMID 9790534]; MTNR1B (IntAct/BioGRID) [PMID 26514267]; MYC (BioGRID) [PMID 29467282, 36424410]; MYH11 (BioGRID) [PMID 22939629]; MYH9 (BioGRID) [PMID 22939629]; NAA40 (BioGRID) [PMID 33916271]; NAP1L4 (BioGRID) [PMID 22939629]; NAPA (IntAct) [PMID 28877994]; NAPG (IntAct) [PMID 28877994]; NCAPH (BioGRID) [PMID 35271311].
EIF3A interacts with NCBP1 (IntAct) [PMID 32960270]; NCL (BioGRID) [PMID 22939629]; NDN (IntAct/BioGRID) [PMID 32529326]; NLRP12 (IntAct/BioGRID) [PMID 30021884]; NPM1 (IntAct/BioGRID) [PMID 26496610, 35271311]; NR2C2 (BioGRID) [PMID 30463901]; NR4A2 (IntAct) [PMID 20195357]; NTRK1 (BioGRID) [PMID 25921289]; NUAK1 (IntAct/BioGRID) [PMID 32707033]; NUDCD2 (BioGRID) [PMID 32665550]; NUDT21 (BioGRID) [PMID 22863883]; NUPR1 (BioGRID) [PMID 32780723]; OBSL1 (BioGRID) [PMID 24711643]; ODF2 (IntAct) [PMID 35709258]; P2RY6 (IntAct/BioGRID) [PMID 30833792]; PAIP1 (IntAct/BioGRID) [PMID 24396066]; PARD6B (BioGRID) [PMID 35831314]; PCBP1 (BioGRID) [PMID 35102251]; PDHA1 (IntAct/BioGRID) [PMID 29128334]; PDZD8 (BioGRID) [PMID 35271311]; PEBP1 (IntAct/BioGRID) [PMID 31980649]; PHACTR3 (IntAct/BioGRID) [PMID 28330616]; PHF14 (BioGRID) [PMID 35831314]; PHGDH (IntAct) [PMID 28877994]; PIH1D1 (BioGRID) [PMID 28515276].
EIF3A interacts with PIK3C2A (BioGRID) [PMID 20562859]; PINK1 (BioGRID) [PMID 31300519]; PLCD3 (BioGRID) [PMID 33961781]; PLEKHA4 (BioGRID) [PMID 31091453]; PLEKHA7 (IntAct) [PMID 28877994]; PPIG (BioGRID) [PMID 35831314]; PPM1D (IntAct/BioGRID) [PMID 28330616]; PPM1G (BioGRID) [PMID 35831314]; PRKAG2 (IntAct/BioGRID) [PMID 20562859]; PRKN (BioGRID) [PMID 32929329, 35256949, 35509820]; PRMT1 (BioGRID) [PMID 34728620]; PRPF8 (BioGRID) [PMID 28515276]; PSPC1 (BioGRID) [PMID 35271311]; PTPN3 (IntAct/BioGRID) [PMID 28330616]; RAB5A (IntAct/BioGRID) [PMID 31980649]; RACK1 (BioGRID) [PMID 35271311]; RAD21 (BioGRID) [PMID 22145905]; RAF1 (IntAct) [PMID 37045861]; RARA (BioGRID) [PMID 26496610, 35271311]; RBBP4 (HPRD) [PMID 9790534]; RBBP7 (HPRD) [PMID 9790534]; RBM39 (BioGRID) [PMID 28302793]; RBM42 (BioGRID) [PMID 35271311]; RBM8A (BioGRID) [PMID 35271311]; RECQL4 (BioGRID) [PMID 29229926].
EIF3A interacts with REL (IntAct/BioGRID) [PMID 25416956]; RIOK1 (BioGRID) [PMID 21081503]; RIOK2 (IntAct/BioGRID) [PMID 23455922]; RNF123 (BioGRID) [PMID 29676528]; RNF126 (BioGRID) [PMID 26508657]; RNF139 (BioGRID) [PMID 20068067]; RNF2 (BioGRID) [PMID 24457600]; RPL10 (IntAct/BioGRID) [PMID 26496610]; RPL11 (BioGRID) [PMID 35271311]; RPL19 (BioGRID) [PMID 35271311]; RPL4 (BioGRID) [PMID 35271311]; RPL5 (BioGRID) [PMID 35271311]; RPLP1 (BioGRID) [PMID 22939629]; RPN1 (IntAct) [PMID 28877994]; RPRD1B (IntAct) [PMID 28877994]; RPS10 (BioGRID) [PMID 22863883]; RPS11 (BioGRID) [PMID 35271311]; RPS12 (BioGRID) [PMID 22863883]; RPS16 (BioGRID) [PMID 35271311]; RPS18 (BioGRID) [PMID 22863883]; RPS20 (BioGRID) [PMID 22863883, 34079125]; RPS23 (BioGRID) [PMID 22863883]; RPS25 (BioGRID) [PMID 22863883]; RPS26 (BioGRID) [PMID 22863883]; RPS3 (BioGRID) [PMID 22863883].
EIF3A interacts with RPS3A (BioGRID) [PMID 22863883]; RPS9 (BioGRID) [PMID 22863883]; RPSA (IntAct) [PMID 28877994]; RPTOR (IntAct) [PMID 23953116]; RRBP1 (IntAct) [PMID 28877994]; RSPH9 (IntAct/BioGRID) [PMID 26186194, 28514442, 33961781]; RSPRY1 (IntAct) [PMID 28877994]; RUNX1 (BioGRID) [PMID 28533407]; RXRB (IntAct) [PMID 20195357]; SAFB (IntAct) [PMID 28877994]; SAP30 (HPRD) [PMID 9790534]; SART3 (BioGRID) [PMID 35831314]; SBDS (BioGRID) [PMID 35271311]; SDC4 (IntAct) [PMID 28877994]; SEC13 (IntAct) [PMID 28877994]; SEC23A (IntAct) [PMID 28877994]; SEC23B (IntAct) [PMID 28877994]; SEC24C (IntAct) [PMID 28877994]; SEH1L (IntAct) [PMID 28877994]; SEM1 (BioGRID) [PMID 24515614]; SEMA7A (IntAct) [PMID 28877994]; SEPHS1 (IntAct) [PMID 28877994]; SEPTIN2 (IntAct) [PMID 28877994]; SEPTIN7 (IntAct) [PMID 28877994]; SERBP1 (BioGRID) [PMID 34079125].
EIF3A interacts with SERPINH1 (IntAct) [PMID 28877994]; SET (IntAct) [PMID 28877994]; SETD1A (IntAct) [PMID 28877994]; SETD7 (BioGRID) [PMID 35831314]; SF1 (IntAct) [PMID 26420826, 28877994]; SFPQ (IntAct) [PMID 28877994]; SGF29 (IntAct) [PMID 28877994]; SGTA (IntAct) [PMID 28877994]; SH3GL1 (IntAct) [PMID 28877994]; SH3KBP1 (IntAct) [PMID 28877994]; SHKBP1 (IntAct) [PMID 28877994]; SIN3A (HPRD) [PMID 9790534]; SIPA1L3 (IntAct) [PMID 28877994]; SLBP (IntAct) [PMID 28877994]; SLFN11 (BioGRID) [PMID 33863777]; SMN1 (IntAct) [PMID 28877994]; SMN2 (IntAct) [PMID 28877994]; SMTN (IntAct) [PMID 28877994]; SMURF1 (BioGRID) [PMID 23184937]; SNRNP70 (IntAct) [PMID 28877994]; SNW1 (IntAct) [PMID 28877994]; SNX9 (IntAct) [PMID 28877994]; SOD1 (IntAct/BioGRID) [PMID 29128334]; SORBS1 (IntAct) [PMID 28877994]; SORBS2 (IntAct) [PMID 28877994].
EIF3A interacts with SPDL1 (BioGRID) [PMID 30258100]; SPINT1 (IntAct) [PMID 28877994]; SPTAN1 (IntAct) [PMID 28877994]; SPTBN1 (IntAct) [PMID 28877994]; SQSTM1 (IntAct/BioGRID) [PMID 28877994, 33545068]; SRC (IntAct) [PMID 28877994]; SRP19 (BioGRID) [PMID 35271311]; SRP68 (BioGRID) [PMID 35271311]; SRP72 (BioGRID) [PMID 35271311]; SRP9 (BioGRID) [PMID 35271311]; SRPK2 (BioGRID) [PMID 26167880]; SRRM2 (IntAct) [PMID 28877994]; SRRT (IntAct) [PMID 28877994]; SS18 (IntAct) [PMID 20195357]; SSB (BioGRID) [PMID 35271311]; SSR1 (IntAct) [PMID 28877994]; SSRP1 (BioGRID) [PMID 35271311]; STAU1 (BioGRID) [PMID 23125841, 30948266]; STIP1 (BioGRID) [PMID 33239621]; STOML2 (IntAct) [PMID 28877994]; STON2 (IntAct) [PMID 28877994]; TAF1 (BIND) [PMID 12808131]; TARDBP (BioGRID) [PMID 20020773]; TFCP2 (IntAct/BioGRID) [PMID 20195357, 31501420]; TFE3 (IntAct/BioGRID) [PMID 17353931].
EIF3A interacts with TFIP11 (IntAct/BioGRID) [PMID 25416956]; TGFBR2 (BioGRID) [PMID 28443643]; TGOLN2 (BioGRID) [PMID 35696571]; TIPARP (BioGRID) [PMID 35439318]; TOMM40 (BioGRID) [PMID 22939629]; TOP1 (BioGRID) [PMID 35271311]; TOP2A (BioGRID) [PMID 35271311]; TP53 (BioGRID) [PMID 35831314]; TPT1 (IntAct) [PMID 27607350]; TRIM33 (BioGRID) [PMID 35831314, 36261009]; TRIM67 (BioGRID) [PMID 36215168]; TSC1 (IntAct/BioGRID) [PMID 21653829]; TUBB6 (BioGRID) [PMID 22939629]; U2AF2 (BioGRID) [PMID 26641092]; UBA5 (IntAct/BioGRID) [PMID 20562859]; UBC (BioGRID) [PMID 28190767]; UBE2M (BioGRID) [PMID 28581483]; UBQLN2 (BioGRID) [PMID 30442662]; UFL1 (BioGRID) [PMID 32807901]; UNK (BioGRID) [PMID 25737280]; UPF1 (IntAct/BioGRID/HPRD) [PMID 18423202]; USP10 (BioGRID) [PMID 32382008]; USP11 (BioGRID) [PMID 36490346]; USP3 (IntAct/BioGRID) [PMID 19615732]; VCAM1 (IntAct/BioGRID) [PMID 19738201, 22623428].
EIF3A interacts with VCP (BioGRID) [PMID 35562734]; VIRMA (BioGRID) [PMID 29507755]; WDR48 (IntAct/BioGRID) [PMID 19615732]; WDR5 (BioGRID) [PMID 33022573]; WEE2-AS1 (BioGRID) [PMID 36168628]; WNK1 (IntAct) [PMID 20936779]; WWOX (BioGRID) [PMID 24550385]; WWP2 (BioGRID) [PMID 25266661, 31048545]; XRCC3 (IntAct/BioGRID) [PMID 26496610]; YAP1 (BioGRID) [PMID 31501420]; YTHDF2 (BioGRID) [PMID 22863883]; YWHAE (BioGRID) [PMID 23472066]; YWHAZ (IntAct/BioGRID) [PMID 15161933, 20936779]; ZBTB18 (IntAct) [PMID 35800763]; ZC3H18 (BioGRID) [PMID 29298432]; ZCCHC17 (BioGRID) [PMID 35271311]; ZNF598 (BioGRID) [PMID 28685749]; ZNF746 (BioGRID) [PMID 25315684]; ZRANB1 (BioGRID) [PMID 35944360].
EIF3A is in a complex with EIF3B (IntAct/CORUM) [PMID 14519125, 14681455, 14688252, 16920360, 17322308]; EIF3C (IntAct/CORUM) [PMID 14519125, 14681455, 14688252, 16920360, 17322308]; EIF3D (IntAct/CORUM) [PMID 14519125, 14681455, 16920360, 17322308]; EIF3E (IntAct/CORUM) [PMID 14519125, 14681455, 16920360, 17322308]; EIF3F (IntAct/CORUM) [PMID 14519125, 14681455, 16920360, 17322308]; EIF3G (IntAct/CORUM) [PMID 14519125, 14681455, 14688252, 16920360, 17322308]; EIF3H (IntAct/CORUM) [PMID 14519125, 14681455, 16920360, 17322308]; EIF3I (IntAct/CORUM) [PMID 14519125, 14681455, 14688252, 16920360, 17322308]; EIF3J (IntAct/CORUM) [PMID 14519125, 14681455, 14688252, 16920360, 17322308]; EIF3K (IntAct/CORUM) [PMID 14519125, 14681455, 16920360, 17322308]; EIF3L (IntAct/CORUM) [PMID 14519125, 14681455, 16920360, 17322308]; EIF3M (IntAct/CORUM) [PMID 14681455, 16920360, 17322308].